mRNA processing (GO:0006397)
Saccharomyces cerevisiae, YeastEnrichr library GO Biological Process 2018

Set type: genes annotated to a Gene Ontology biological process

Genes (66):
RPM2, CBT1, CWC24, BUD31, STO1, HSH155, SNU56, SMD2, LSM7, SMB1, SPP382, CWC15, YSF3, SNM1, MUD1, LSM5, HUB1, PRP46, LSM2, CUS2, PRP42, SPP2, CWC21, CBC2, SQS1,
SPP381, MNE1, THP1, CWC25, AI1, CDC28, LSM8, SUB2, PML1, SSU72, CET1, HSH49, CLP1, SMD1, LSM6, PRP40, NTC20, LSM3, URN1, SNU66, KIN28, CWC22, IST3, SAC3, DBR1,
MRN1, NAB6, MSS18, LSM4, PRP31, CUS1, YJR084W, RTT103, REF2, LEA1, SMD3, AI2, QRI5, PAF1, THP3, RDS3
